Organism: Homo sapiens
Source: Harmonizome dataset DGIdb Drug Targets 2026
Set type: drug
Association: protein-drug associations by data aggregation and curation
Measurement: association by data aggregation

Genes (10):
UGT1A3 SLC19A1 UGT1A4 NAT2 ADRB3 SLCO1B1 SLC6A2 ADRB1 ADRB2 CYP2D6

Gene set: MIRABEGRON
Link: https://dgidb.org/results?searchType=drug&searchTerms=MIRABEGRON
